Disease: molluscum contagiosum
Species: Homo sapiens
Database: Alliance of Genome Resources disease annotations
Description: A viral infectious disease that results in infection located in skin, has material basis in Molluscum contagiosum virus (Molluscipoxvirus molluscum), which is transmitted by contact with the skin, and transmitted by fomites. The infection has symptom lesions which are flesh-colored with a pit in the center.
Identifier: DOID:8867
Parent terms: is a milker's nodule; is a Viral Skin Diseases
Evidence codes: IEP expression pattern

Associated genes (1):
- TLR2 (toll like receptor 2): marker, IEP PMID:24617037
